# cellular response to potassium ion

Organism: Gallus gallus
Source: Gene Ontology annotations
Aspect: biological process
Evidence codes: IEA electronic annotation

Any process that results in a change in state or activity of a cell (in terms of movement, secretion, enzyme production, gene expression, etc.) as a result of a potassium ion stimulus.

Genes annotated directly: involved in, IEA (5):
DLG2 CACNA1H CRHBP NEK7 STK39

Identifier: GO:0035865
Synonyms: cellular response to K+ ion; cellular response to potassium
Parent terms: is a response to potassium ion; is a cellular response to metal ion
